# APOMORPHINE

Organism: Homo sapiens
Source: Harmonizome dataset DGIdb Drug Targets 2026
Set type: drug
Association: protein-drug associations by data aggregation and curation
Measurement: association by data aggregation

Genes (22):
CALY DRD5 DRD4 DRD3 DRD2 TRPA1 DRD1 ADRA2B ADRA2A HTR2B ADRA2C HTR2C HTR1A HTR2A HSD17B10 MAPT TP53 VDR CYP1A2 CYP2D6 EHMT2 AR

Link: https://dgidb.org/results?searchType=drug&searchTerms=APOMORPHINE
